Term: epithelium
Species: Rattus norvegicus
Database: TISSUES (Jensen lab), knowledge channel; confidence from 1 to 5
Description: A membranous cellular tissue that covers a free surface or lines a tube or cavity of an animal body and serves especially to enclose and protect the other parts of the body, to produce secretions and excretions, and to function in assimilation.
Identifier: BTO:0000416
Parent terms: is a integument
Child terms with annotated genes: endothelium (3); respiratory epithelium (1); intestinal epithelium (4); tongue epithelium (1); retinal pigment epithelium (1); tracheal epithelium (1); breast epithelium (1); prostate gland epithelium (430)
Aspect: BrendaTissueOBO
Further genes annotated only to more specific terms: 439

Genes annotated directly (1):
- Fcgrt (Fc gamma receptor and transporter): confidence 4, UniProtKB-RC
